DNA/RNA helicase activity
Escherichia coli K-12, Gene Ontology annotations

Unwinding of a DNA/RNA duplex, i.e. a double helix in which a strand of DNA pairs with a complementary strand of RNA, driven by ATP hydrolysis.

Identifier: GO:0033677
Synonyms: ATP-dependent DNA/RNA helicase activity
Parent terms: is a helicase activity; is a ATP-dependent activity, acting on DNA; is a ATP-dependent activity, acting on RNA; is a catalytic activity, acting on RNA
Child terms with annotated genes: 3'-5' DNA/RNA helicase activity (1)
Aspect: molecular function
Evidence codes: IBA biological aspect of ancestor; IDA direct assay

Genes annotated directly (3):
- cas3 (CRISPR-associated endonuclease/helicase Cas3): enables, IDA PMID:21699496
- dinG (ATP-dependent DNA helicase DinG): enables, IDA PMID:17416902; IBA
- dbpA (ATP-dependent RNA helicase DbpA): enables, IDA PMID:9016593

Further genes annotated to more specific terms (1):
- lhr (ATP-dependent helicase Lhr)
